# autosomal dominant intellectual developmental disorder 34

Organism: Danio rerio
Source: Alliance of Genome Resources disease annotations
Evidence codes: IEA electronic annotation

An autosomal dominant intellectual developmental disorder that has material basis in an autosomal dominant mutation of the CERT1 gene on chromosome 5q13.3.

Associated genes (2):
- cert1a (ceramide transporter 1a): implicated via orthology, IEA based on CERT1 (Hsa), cert (Dme)
- cert1b (ceramide transporter 1b): implicated via orthology, IEA based on CERT1 (Hsa), cert (Dme)

Identifier: DOID:0070064
Synonyms: autosomal dominant mental retardation 34; autosomal dominant non-syndromic intellectual disability 34; CERTRA syndrome; intellectual disability, autosomal dominant 34; MRD34; NEDHSF
Parent terms: is a autosomal dominant intellectual developmental disorder
